Puromycin
Homo sapiens, Probes & Drugs

Targets (4):
- TP53 (tumor protein p53): biochemical pActivity 4.9
- RORC (RAR related orphan receptor C): biochemical pActivity 5.45
- HTT (huntingtin): biochemical pActivity 4.9
- CYP3A4 (cytochrome P450 family 3 subfamily A member 4): biochemical pActivity 4.5
